InterPro Predicted Protein Domain Annotations
Organism: Homo sapiens
Source: Harmonizome
Protein domains predicted for gene products based on sequence similarity to known domain signatures

Ribosomal protein L10e, conserved site: RPL10, RPL10L
Cytochrome c oxidase, subunit VIa: COX6A1, COX6A2
GH3 auxin-responsive promoter: GHDC
1-phosphatidylinositol 4,5-bisphosphate phosphodiesterase gamma-1: PLCG1
Amyloidogenic glycoprotein, extracellular domain conserved site: APLP1, APLP2, APP
Zinc finger, TFIIS-type: POLR2I, POLR3K, TCEA1, TCEA2, TCEA3, POLR1H
O-GlcNAc transferase, C-terminal: OGT
ADP-ribosyl cyclase (CD38/157): BST1, CD38
Phospholipase D1/D2: PLD1, PLD2
Prolactin-releasing peptide receptor: PRLHR
Aromatic amino acid lyase: HAL
N6 adenine-specific DNA methyltransferase, N12 class: TRMT11
GPCR, family 2, glucagon receptor: GCGR
Vesicle-trafficking protein Sec22a: SEC22A
Centromere protein Cenp-M: CENPM
GPCR, family 2, gastric inhibitory polypeptide receptor: GIPR
Heat shock protein Hsp90, N-terminal: HSP90AA1, HSP90AB1, HSP90B1, TRAP1
Bcr-Abl oncoprotein oligomerisation: BCR
Peroxysomal long chain fatty acyl transporter: ABCD1, ABCD3
Vacuolar protein sorting-associated protein 54: VPS50, VPS54
Fumarate hydratase, class II: FH
Integrase, catalytic core: GIN1, KRABD2, NYNRIN, SCAND3
Zinc finger, CHY-type: RCHY1
Pre-mRNA polyadenylation factor Fip1: FIP1L1
C9orf72-like protein family: C9orf72
Actin-binding, Xin repeat: XIRP1, XIRP2
Small acidic protein: C11orf58
D-tyrosyl-tRNA(Tyr) deacylase: DTD1, DTD2
RNA binding protein Fox-1: RBFOX1, RBFOX2, RBFOX3
5-aminolevulinate synthase presequence: ALAS1, ALAS2
